# paraxial mesenchyme

Organism: Mus musculus
Source: Alliance of Genome Resources curated wild-type expression
Aspect: anatomical structure
Further genes annotated only to more specific terms: 1270

Genes expressed here (141):
- Pax1 (paired box 1): (TS14, RNA in situ) PMID:7915533
- App (amyloid beta precursor protein): (TS15, RNA in situ) PMID:12466855
- Ptch1 (patched 1): (TS17, immunohistochemistry) PMID:25446516
- Nkd2 (naked cuticle 2): (TS15, RNA in situ) PMID:17362910
- Hoxd4 (homeobox D4): (TS15, RNA in situ) PMID:35770682; (TS16, RNA in situ) PMID:23207902
- Egfr (epidermal growth factor receptor): (TS15, immunohistochemistry) PMID:30157281
- Smad1 (SMAD family member 1): (TS13, immunohistochemistry) PMID:15196959
- Itpk1 (inositol 1,3,4-triphosphate 5/6 kinase): (TS13, knock-in reporter) PMID:19482943
- Or52e19b (olfactory receptor family 52 subfamily E member 19B): (TS13, immunohistochemistry) PMID:26116001
- Heyl (hairy/enhancer-of-split related with YRPW motif-like): (TS17, RNA in situ) PMID:10588864
- Smad9 (SMAD family member 9): (TS13, immunohistochemistry) PMID:15196959
- Twist1 (twist basic helix-loop-helix transcription factor 1): (TS14, RNA in situ) PMID:8041747; (TS13, RNA in situ) PMID:8041747
- Myf6 (myogenic factor 6): (TS13, RT-PCR) PMID:18367555
- Wnt3a (WNT family member 3A): (TS13, RNA in situ) PMID:21331042
- Bmp4 (bone morphogenetic protein 4): (TS15, RNA in situ) PMID:10704385
- Rdh10 (retinol dehydrogenase 10 (all-trans)): (TS15, RNA in situ) PMID:17473173
- Epha7 (Eph receptor A7): (TS21, RNA in situ) PMID:8541219; (TS15, RNA in situ) PMID:8541219; 4 more
- Abcc1 (ATP-binding cassette, sub-family C member 1): (TS15, RNA in situ) PMID:12466855
- Meis3 (Meis homeobox 3): (TS20, RNA in situ) PMID:18691704; (TS17, RNA in situ) PMID:18691704; 1 more
- Srf (serum response factor): (TS15, RNA in situ) PMID:25020278
- Pde9a (phosphodiesterase 9A): (TS15, RNA in situ) PMID:12466855
- Tbx1 (T-box 1): (TS15, RNA in situ) PMID:23261931
- Inka1 (inka box actin regulator 1): (TS12, knock-in reporter) PMID:20175189
- Nup133 (nucleoporin 133): (TS15, knock-in reporter) PMID:18539113
- Hoxd10 (homeobox D10): (TS20, RNA in situ) PMID:27977683
- Fst (follistatin): (TS13, RNA in situ) PMID:7821227
- T (brachyury, T-box transcription factor T): (TS13, immunohistochemistry) PMID:25922526; (TS13, knock-in reporter) PMID:31189761; 3 more
- Adh7 (alcohol dehydrogenase 7 (class IV), mu or sigma polypeptide): (TS13, RNA in situ) PMID:9097025
- Adamts5 (ADAM metallopeptidase with thrombospondin type 1 motif 5): (TS15, RNA in situ) PMID:12466855
- Hoxb8 (homeobox B8): (TS17, RNA in situ) PMID:9013929
- Pbx3 (pre B cell leukemia homeobox 3): (TS20, RNA in situ) PMID:18691704; (TS17, RNA in situ) PMID:18691704; 1 more
- Hoxb9 (homeobox B9): (TS17, RNA in situ) PMID:9013929; (TS19, RNA in situ) PMID:9013929; 1 more
- Gdf1 (growth differentiation factor 1): (TS13, RNA in situ) PMID:11071769
- Lss (lanosterol synthase): (TS15, RNA in situ) PMID:12466855
- Dvl2 (dishevelled segment polarity protein 2): (TS13, RNA in situ) PMID:8887313
- Lfng (LFNG O-fucosylpeptide 3-beta-N-acetylglucosaminyltransferase): (TS15, RNA in situ) PMID:10196361; (TS15, RNA in situ) PMID:26407640
- Lmo4 (LIM domain only 4): (TS16, RNA in situ) PMID:9736723; (TS14, RNA in situ) PMID:9736723
- Lefty2 (left-right determination factor 2): (TS13, RNA in situ) PMID:10330409
- Meis1 (Meis homeobox 1): (TS17, RNA in situ) PMID:18691704; (TS20, RNA in situ) PMID:18691704; 1 more
- Sema3a (sema domain, immunoglobulin domain (Ig), short basic domain, secreted, (semaphorin) 3A): (TS19, RNA in situ) PMID:18262512; (TS21, RNA in situ) PMID:18262512
- Efnb2 (ephrin B2): (TS15, RNA in situ) PMID:7651410
- Fgf1 (fibroblast growth factor 1): (TS15, RNA in situ) PMID:15080504
- Uncx (UNC homeobox): (TS15, RNA in situ) PMID:10196361
- Foxc1 (forkhead box C1): (TS13, RNA in situ) PMID:8375339; (TS15, RNA in situ) PMID:10704385; 1 more
- Pbx2 (pre B cell leukemia homeobox 2): (TS17, RNA in situ) PMID:18691704; (TS17, immunohistochemistry) PMID:18691704; 2 more
- Meis2 (Meis homeobox 2): (TS17, RNA in situ) PMID:18691704; (TS19, RNA in situ) PMID:18691704; 1 more
- Dll1 (delta like canonical Notch ligand 1): (TS15, RNA in situ) PMID:10196361; (TS13, RNA in situ) PMID:19103755; 1 more
- Nck2 (non-catalytic region of tyrosine kinase adaptor protein 2): (TS13, knock-in reporter) PMID:12808099
- Foxd1 (forkhead box D1): (TS16, RNA in situ) PMID:29679559; (TS14, RNA in situ) PMID:29679559
- Cdh11 (cadherin 11): (TS13, RNA in situ) PMID:7750649
- Mecp2 (methyl CpG binding protein 2): (TS13, RNA in situ) PMID:15780747
- Itga4 (integrin alpha 4): (TS19, immunohistochemistry) PMID:15366018
- Nrp1 (neuropilin 1): (TS13, immunohistochemistry) PMID:22051878
- Vcan (versican): (TS17, RNA in situ) PMID:9486530; (TS19, RNA in situ) PMID:9486530
- Chd7 (chromodomain helicase DNA binding protein 7): (TS20, RNA in situ) PMID:30277262
- Fn1 (fibronectin 1): (TS15, immunohistochemistry) PMID:25922526; (TS19, immunohistochemistry) PMID:15366018; 2 more
- Mesp2 (mesoderm posterior 2): (TS14, RNA in situ) PMID:20801112; (TS15, RNA in situ) PMID:9739106
- Flt4 (FMS-like tyrosine kinase 4): (TS13, RNA in situ) PMID:9012504; (TS20, RNA in situ) PMID:9012504
- Pnn (pinin): (TS13, immunohistochemistry) PMID:16427813
- Hes1 (hes family bHLH transcription factor 1): (TS15, RNA in situ) PMID:19609448
- Gdnf (glial cell line derived neurotrophic factor): (TS15, RNA in situ) PMID:8808409
- Aldh1a2 (aldehyde dehydrogenase family 1, subfamily A2): (TS15, immunohistochemistry) PMID:10570467; (TS19, RNA in situ) PMID:15053971; 6 more
- P3h3 (prolyl 3-hydroxylase 3): (TS15, RNA in situ) PMID:18798549; (TS19, RNA in situ) PMID:18798549; 1 more
- Vegfc (vascular endothelial growth factor C): (TS20, RNA in situ) PMID:9012504; (TS13, RNA in situ) PMID:9012504
- Snai1 (snail family zinc finger 1): (TS13, RNA in situ) PMID:10655586; (TS15, RNA in situ) PMID:10655586
- Aldh1a1 (aldehyde dehydrogenase family 1, subfamily A1): (TS13, RNA in situ) PMID:9097025
- Arf4 (ARF GTPase 4): (TS13, knock-in reporter) PMID:24586199
- Ccnd2 (cyclin D2): (TS12, RNA in situ) PMID:9603423
- Baalc (brain and acute leukemia, cytoplasmic): (TS18, immunohistochemistry) PMID:15749074
- Pcdh19 (protocadherin 19): (TS13, RNA in situ) PMID:18973680
- Maml3 (mastermind like transcriptional coactivator 3): (TS15, RNA in situ) PMID:17362910
- Magel2 (MAGE family member L2): (TS17, RNA in situ) PMID:27436578
- Sox9 (SRY (sex determining region Y)-box 9): (TS15, RNA in situ) PMID:9119111
- Zeb1 (zinc finger E-box binding homeobox 1): (TS13, knock-in reporter) PMID:16598713
- Rara (retinoic acid receptor, alpha): (TS17, RNA in situ) PMID:10842077
- Foxc2 (forkhead box C2): (TS15, RNA in situ) PMID:24370450; (TS15, RNA in situ) PMID:10704385
- Dll3 (delta like canonical Notch ligand 3): (TS15, RNA in situ) PMID:10196361
- Tmem50b (transmembrane protein 50B): (TS15, RNA in situ) PMID:12466855
- Pald1 (phosphatase domain containing, paladin 1): (TS15, knock-in reporter) PMID:22354871; (TS17, knock-in reporter) PMID:22354871
- Zfp423 (zinc finger protein 423): (TS13, RNA in situ) PMID:15048087
- Ywhae (tyrosine 3-monooxygenase/tryptophan 5-monooxygenase activation protein, epsilon polypeptide): (TS15, RNA in situ) PMID:7750640; (TS13, RNA in situ) PMID:7750640
- Nkx3-1 (NK3 homeobox 1): (TS12, RNA in situ) PMID:10415359
- Zmiz1 (zinc finger, MIZ-type containing 1): (TS13, RNA in situ) PMID:18053775
- Pbx1 (pre B cell leukemia homeobox 1): (TS20, RNA in situ) PMID:18691704; (TS19, RNA in situ) PMID:18691704; 3 more
- Ccnd3 (cyclin D3): (TS12, RNA in situ) PMID:9603423
- Itga6 (integrin alpha 6): (TS14, RNA in situ) PMID:15366018; (TS13, RNA in situ) PMID:15366018; 1 more
- Bcas3 (BCAS3 microtubule associated cell migration factor): (TS17, RNA in situ) PMID:16099728
- Col2a1 (collagen, type II, alpha 1): (TS13, RNA in situ) PMID:8405667; (TS21, RNA in situ) PMID:8405667
- Hic1 (hypermethylated in cancer 1): (TS19, RNA in situ) PMID:10072440
- Plpp3 (phospholipid phosphatase 3): (TS19, knock-in reporter) PMID:19123136; (TS14, knock-in reporter) PMID:19123136; 4 more
- Sik1 (salt inducible kinase 1): (TS15, RNA in situ) PMID:12466855
- Hoxa7 (homeobox A7): (TS17, RNA in situ) PMID:19833123
- Hoxd11 (homeobox D11): (TS20, RNA in situ) PMID:27977683
- Myf5 (myogenic factor 5): (TS14, RT-PCR) PMID:7956819; (TS13, RT-PCR) PMID:18367555
- Tcf15 (transcription factor 15): (TS15, RNA in situ) PMID:11900971
- Prrx1 (paired related homeobox 1): (TS20, RNA in situ) PMID:1383943
- Eea1 (early endosome antigen 1): (TS15, immunohistochemistry) PMID:30111582
- Mest (mesoderm specific transcript): (TS15, RNA in situ) PMID:7550314; (TS15, RNA in situ)
- Ephb3 (Eph receptor B3): (TS13, RNA in situ) PMID:7893599
- Cited2 (Cbp/p300-interacting transactivator, with Glu/Asp-rich carboxy-terminal domain, 2): (TS12, RNA in situ) PMID:15750185; (TS15, knock-in reporter) PMID:15750185
- Pax3 (paired box 3): (TS19, RNA in situ) PMID:2022185; (TS15, RNA in situ) PMID:2022185; 3 more
- Vcam1 (vascular cell adhesion molecule 1): (TS19, immunohistochemistry) PMID:15366018
- Dkk1 (dickkopf WNT signaling pathway inhibitor 1): (TS13, RNA in situ) PMID:17481602; (TS15, RNA in situ) PMID:26407640; 1 more
- Mesp1 (mesoderm posterior 1): (TS15, RNA in situ) PMID:9739106
- Pitx2 (paired-like homeodomain transcription factor 2): (TS20, knock-in reporter) PMID:17166778; (TS21, knock-in reporter) PMID:17166778
- Hoxa9 (homeobox A9): (TS16, RNA in situ) PMID:23207902
- Smo (smoothened, frizzled class receptor): (TS13, immunohistochemistry) PMID:22051878; (TS17, immunohistochemistry) PMID:25446516
- Qsox1 (quiescin Q6 sulfhydryl oxidase 1): (TS21, immunohistochemistry) PMID:18034316
- Gtf2ird1 (general transcription factor II I repeat domain-containing 1): (TS13, immunohistochemistry) PMID:12971990
- Taf10 (TATA-box binding protein associated factor 10): (TS15, immunohistochemistry) PMID:28893950; (TS13, immunohistochemistry) PMID:28893950
- Hoxa5 (homeobox A5): (TS22, immunohistochemistry) PMID:28827394
- P3h2 (prolyl 3-hydroxylase 2): (TS17, RNA in situ) PMID:18798549; (TS19, RNA in situ) PMID:18798549
- Spred2 (sprouty-related EVH1 domain containing 2): (TS13, RNA in situ) PMID:20882678; (TS12, knock-in reporter) PMID:20882678; 1 more
- Pdgfra (platelet derived growth factor receptor, alpha polypeptide): (TS12, immunohistochemistry) PMID:9199674; (TS20, immunohistochemistry) PMID:9199674
- Hoxb1 (homeobox B1): (TS13, RNA in situ) PMID:1356009
- Tbx6 (T-box 6): (TS13, RNA in situ) PMID:10021340; (TS13, RNA in situ) PMID:11703922
- Six1 (sine oculis-related homeobox 1): (TS15, knock-in reporter) PMID:12834866
- Notch1 (notch 1): (TS14, RNA in situ) PMID:17685488; (TS15, western) PMID:17685488; 1 more
- Egfl7 (EGF-like domain 7): (TS17, knock-in reporter) PMID:9986727; (TS19, knock-in reporter) PMID:9986727; 1 more
- Ntf3 (neurotrophin 3): (TS21, RNA in situ) PMID:8764654
- Ifitm1 (interferon induced transmembrane protein 1): (TS15, knock-in reporter) PMID:23115618; (TS15, RNA in situ) PMID:23115618
- Hey2 (hairy/enhancer-of-split related with YRPW motif 2): (TS17, RNA in situ) PMID:10588864
- Ntn1 (netrin 1): (TS17, RNA in situ) PMID:8978605
- Chd8 (chromodomain helicase DNA binding protein 8): (TS20, RNA in situ) PMID:30277262
- Sgca (sarcoglycan, alpha (dystrophin-associated glycoprotein)): (TS21, RNA in situ) PMID:25091331; (TS20, RNA in situ) PMID:25091331
- Nnat (neuronatin): (TS17, RNA in situ) PMID:7556909; (TS15, RNA in situ) PMID:7556909; 1 more
- Meox1 (mesenchyme homeobox 1): (TS15, RNA in situ) PMID:34601382; (TS12, RNA in situ) PMID:7789282; 8 more
- Smad5 (SMAD family member 5): (TS13, immunohistochemistry) PMID:15196959
- Slc19a1 (solute carrier family 19 (folate transporter), member 1): (TS15, RNA in situ) PMID:12466855
- Ets2 (Ets proto-oncogene 2, transcription factor): (TS15, RNA in situ) PMID:12466855
- En1 (engrailed 1): (TS20, RNA in situ) PMID:2907320
- Pknox1 (Pbx/knotted 1 homeobox): (TS17, immunohistochemistry) PMID:18691704
- Hoxc8 (homeobox C8): (TS13, immunohistochemistry) PMID:9482889; (TS15, RNA in situ) PMID:15674821; 8 more
- Foxh1 (forkhead box H1): (TS12, RNA in situ) PMID:10349617; (TS13, RNA in situ) PMID:10349617
- Chd2 (chromodomain helicase DNA binding protein 2): (TS20, RNA in situ) PMID:30277262
- Hoxa4 (homeobox A4): (TS17, RNA in situ) PMID:19833123
- Mustn1 (musculoskeletal, embryonic nuclear protein 1): (TS15, RNA in situ) PMID:19410023
- P3h1 (prolyl 3-hydroxylase 1): (TS17, RNA in situ) PMID:18798549; (TS19, RNA in situ) PMID:18798549
- Ccnd1 (cyclin D1): (TS12, RNA in situ) PMID:9603423
- Fbn2 (fibrillin 2): (TS17, immunohistochemistry) PMID:25652402; (TS19, immunohistochemistry) PMID:25652402
- Gli1 (GLI-Kruppel family member GLI1): (TS15, RNA in situ) PMID:24370450

Identifier: EMAPA:32757
Parent terms: is a embryo mesenchyme
Child terms with annotated genes: head paraxial mesenchyme (77); trunk paraxial mesenchyme (700); tail paraxial mesenchyme (431); somite (1243); unsegmented mesenchyme (292)
